# linoleic acid epoxygenase activity

Organism: Canis lupus familiaris
Source: Gene Ontology annotations
Aspect: molecular function
Evidence codes: IEA electronic annotation

Catalysis of an NADPH- and oxygen-dependent reaction that converts linoleic acid to a cis-epoxyoctadecenoic acid.

Genes annotated directly (1):
- CYP2J2 (cytochrome P450 family 2 subfamily J member 2): enables, IEA

Identifier: GO:0071614
Synonyms: linoleic acid monooxygenase activity
Parent terms: is a monooxygenase activity; is a oxidoreductase activity, acting on paired donors, with incorporation or reduction of molecular oxygen
